# histone H4-K5 acetylation

Organism: Homo sapiens
Source: miEAA, miRPathDB GO Biological process mature

microRNAs (3):
hsa-miR-21-5p, hsa-miR-3154, hsa-miR-4761-3p
